Transcription factor: ZNF823 (zinc finger protein 823)
Species: Homo sapiens
Database: ChEA3 tissue library, pancreas
Content: genes co-expressed with the factor in samples of this tissue

Co-expressed genes (300):
RP11-307F22.2, RP11-314A15.2, ZNF565, AL138479.3, LRRC70, GTF2B, MYOT, IFT52, DDX20, ZNF833P, DCUN1D1, ST3GAL3, SRP68P3, YIPF7, MLF1, RARS2, RP11-275F13.3, HARBI1, ZNF443, MICOS10P3, DBR1, RP5-862P8.3, ALKBH1, CIMAP1C, ABCB7,
SBDSP1, RP11-111F5.2, PHB1P12, CLDN22, ALDH7A1P1, RNFT1, RP11-156P1.2, TIFA, COPS3, PRMT9, ZNF77, AC011933.2, HBP1, M1AP, XX-CR54.1, RPL7P52, TAFA2, LRRN3, CCT6A2P, RPL7L1P1, ZNF136, CTD-2666L21.1, ZNF281, RP11-2H8.4, SNX2,
NRBF2, AC107081.1, ZNF597, RPSAP6, RP5-988G15.1, NUP54, RP1-27O5.3, CATSPERE, ZNF622, FASTKD5, RP1-121G13.3, RP11-80H18.3, PSMA2P3, VDAC3P1, UBE2D1, TAF9, RP1-95L4.3, DMRTC1, ZNF223, AKR1C8, RP11-360D2.2, BRAFP1, DNAJA2, MIX23P2, RP11-545M17.2,
BTBD10, RP11-477E3.2, MYL6P1, RP13-395E19.4, ZNF700, SRFBP1, MTRF1L, RP11-193I22.2, STARD3NL, NPM1P37, PHB1P1, RP11-533F5.2, AK3P3, RO60, RP11-357G3.2, RPL10AP1, RP11-577N1.2, ACTG1P1, GPN1, CDC73, RP11-480N24.4, RP11-757G14.3, CAPZA2, MIX23P1, SNW1,
NIF3L1, EFCAB7, SLC22A16, AIFM1P1, CCDC83, RPL30P6, RPL12P11, GEMIN8P4, YME1L1P1, RP11-472G23.3, RPL23AP93, RPS20P15, AC000077.2, SUPT3H, RPL36P20, IGHVII-30-1, RP11-408E5.4, RP11-386B1.1, MRPS16P1, DKKL1P1, PABPC1P13, PABPC1P6, RP11-184B22.2, LEKR1, TOPORS,
AC013399.3, CBX3P3, CD83, CTD-2319I12.3, HLA-DPA2, SLC39A12, RP11-556O9.3, HIPK4, RPL14P3, MINDY3, RBMS2P1, NCK1, OTOP1, ZNF670, HSP90AA5P, SEPTIN7P6, HMGB1P16, EIF4E2P2, PDHA1P1, PHB1P7, CTC-429C10.7, AC090804.1, COX7A2P1, KRT8P34, H3C1,
AL772307.1, MRPS10, FRG2IP, CTD-2525I3.8, RP11-261B23.2, CCNJP2, SEC22A, ZCCHC10, KCTD9P1, AC015922.7, RP11-18M17.1, TAF1B, OR5BE1P, ATP6V0E1P1, RP11-586E1.1, CD300C, FASTKD2, HSPA14, RP1-8B22.2, RP11-534P19.1, RP5-1059H15.1, CCDC196, RP11-115C21.4, RP11-29B11.5, NDUFAF4P3,
RP11-5P18.3, RP11-337C18.4, CTD-2552B11.3, GARIN1B, OR6C76, GRPEL1, TENT2, KRTAP23-1, DIMT1, COPS8, MTCO1P35, RARRES2P8, FDPSP1, FDPSP5, AL049758.2, RP11-93M12.1, AC245015.1, RP5-1068H6.1, MTND1P16, RP11-812D23.1, TRGVB, UPRT, KRTAP13-1, RP1-90J20.14, RP11-3J11.1,
RP11-312B18.1, PUDPP3, CH17-38B12.4, ZNF140, RP3-323K23.3, SALL4P5, PSMD10, OR13D1, DDX4, TXNDC8, RP11-208G20.3, MTND6P6, MTND2P5, CLCP2, RPS17P11, ZNF57, RP11-11M20.2, AC087392.1, RP11-972P1.8, LARP7P2, OSTCP6, TAF13P2, RP11-163O19.16, RP11-1365D11.1, HSD17B7P1,
MCCD1P2, RP11-40C6.2, AC004159.1, TOB2P1, TIMM9P2, AC018463.4, HERPUD2, WDR95P, RARS1, CTD-2272G21.3, ENPP7P5, CUL4AP1, CTB-16J4.1, MMP20, FMR1NB, PRR13P3, RP11-757C15.4, HPR, NECAP1P2, CTC-523E23.10, QRSL1, ATP5MFP1, RPS3AP53, MFF, CTB-113I20.1,
DRG1, UTP15, RPL23AP91, OXNAD1, RP11-684B2.3, RP11-471L13.3, RPL17P1, RP11-172F4.2, SRP72P2, CLUL1, SPAG11B, PPIL4, ISOC1, CFAP20, RP11-1084J3.3, TSHB, NEIL2, EDDM3A, FAM185A, HMGB3P22, HMSD, CASP3, C2orf42, MRPL44, MISO1,
RP11-290D2.5, PES1P2, DUTP1, EXOSC9, GARIN6, BCAS2, GYG1, FNDC9, RP11-1166P10.6, ZNF792, RP3-399J4.2, CCNT2P1, RP11-478C1.8, ABHD17B, CEP19, RP11-79L9.2, UBE2F-SCLY, SLC9C2, AC009517.2, VN1R107P, SUCLA2P3, GTF2H2C_2, CFAP141, ASF1A, FTCDNL1
